GO term: voltage-gated calcium channel complex
Species: Candida albicans SC5314
Database: Gene Ontology annotations
Description: A protein complex that forms a transmembrane channel through which calcium ions may pass in response to changes in membrane potential.
Identifier: GO:0005891
Synonyms: voltage gated calcium channel complex; voltage-dependent calcium channel complex; voltage-sensitive calcium channel complex
Parent terms: is a calcium channel complex; is a plasma membrane protein complex
Aspect: cellular component
Evidence codes: IBA biological aspect of ancestor

Genes annotated directly (1):
- CCH1 (Cch1p): part of, IBA
